Golgi-associated vesicle membrane
Dictyostelium discoideum, Gene Ontology annotations

The lipid bilayer surrounding a vesicle associated with the Golgi apparatus.

Identifier: GO:0030660
Parent terms: is a cytoplasmic vesicle membrane; is a bounding membrane of organelle; part of Golgi-associated vesicle
Child terms with annotated genes: trans-Golgi network transport vesicle membrane (8); COPI-coated vesicle membrane (11)
Aspect: cellular component
Evidence codes: IDA direct assay

Genes annotated directly (1):
- comA (actin binding protein): is active in, IDA PMID:8408201

Further genes annotated to more specific terms (19):
ap1b1, ap1g1, ap1s1, ap1s2, apm1, chcA, clc, copA, copB, copB2, copE, copG, copZ1, DDB_G0268702, DDB_G0270238, DDB_G0286735, DDB_G0289571, DDB_G0293086, tstD
